Organism: Rattus norvegicus
Source: Rat Genome Database disease ontology annotations
Evidence codes: ISO sequence orthology

Genes annotated directly (1):
- Gan (gigaxonin): ISO from CTD; ISO from ClinVar PMID:11053687

Further genes annotated to more specific terms (1):
Dcaf8

Disease: Giant Axonal Neuropathy
Rare disorder of INTERMEDIATE FILAMENT PROTEINS. The disease is caused by mutations in the gene that codes gigaxonin protein. The mutations result in disorganization of axonal NEUROFILAMENT PROTEINS, formation of the characteristic giant axons, and progressive neuropathy. The clinical features of the disease include early-onset progressive peripheral motor and sensory neuropathies often associated with central nervous system involvement (INTELLECTUAL DISABILITY, seizures, DYSMETRIA, and CONGENITAL NYSTAGMUS).
Identifier: DOID:9000462
Synonyms: GAN; Giant Axonal Neuropathy (GAN)
Parent terms: is a motor peripheral neuropathy; is a axonal neuropathy
Child terms with annotated genes: giant axonal neuropathy 1 (1); giant axonal neuropathy 2 (1)
